vulvovaginal candidiasis
Homo sapiens, Rat Genome Database disease ontology annotations

A candidiasis that involves fungal infection of the vaginal mucous membranes in women caused by Candida albicans. The symptoms include intense vulval pruritus, burning, erythema and dyspareunia associated with a creamy white, curd-like discharge.

Identifier: DOID:2272
Synonyms: candidal cervix; candidal vulvovaginitis; candidiasis of vulva and vagina; monilial vaginitis; monilial vulvovaginitis; vulvovaginal candidiases
Parent terms: is a candidiasis; is a vulvovaginitis
Evidence codes: EXP inferred from experiment; IAGP association of genotype and phenotype; IEP expression pattern; ISO sequence orthology

Genes annotated directly (4):
- CXCL8 (C-X-C motif chemokine ligand 8): IEP PMID:18243333
- IDO1 (indoleamine 2,3-dioxygenase 1): ISO PMID:23853597
- LTF (lactotransferrin): EXP from CTD PMID:16640825
- MBL2 (mannose binding lectin 2): IAGP PMID:17470593
